Anonychia congenita totalis ORPHA:94150
Homo sapiens, Enrichr library Orphanet Augmented 2021

Set type: genes associated with a disease
Resource: http://www.orphadata.org/

Genes (101):
ABCG4, ADCY8, ADGRB1, ADGRB2, ADGRL1, ART5, ASTN1, BRINP1, BRSK1, C16orf96, C2CD4C, CACNA1B, CACNA1H, CACNA2D2, CACNG7, CCDC92B, CCKBR, CENPVL1, CENPVL3, CLDN6, CLIP3, CNTFR, COL26A1, CRABP1, CRMP1,
DCAF12L2, DPYSL4, EFNB3, EFS, ENTREP2, EPHA8, FBLL1, FBN3, GABRA5, GABRQ, GAL3ST3, GRIK5, GUCA1A, HAPLN4, HCN4, IGDCC4, IGLON5, JPH3, KCNQ2, KIF1A, LAMC3, LINGO1, LRRC4B, MAGED4, MAGED4B,
MAGEL2, MPP2, NKAIN1, NLGN2, NRXN2, NUDT10, NYAP1, OLFM2, PDZD4, PHC1, PHF21B, PIANP, PNMA3, PRIMA1, PRR36, RBPMS2, RIMS4, RND2, RSPO4, SALL2, SALL3, SELENOV, SEMA5B, SEPTIN3, SFRP2,
SLC22A17, SLC4A3, SLC7A3, SLC8A2, SMIM10L2A, SMIM10L2B, SMO, SPSB4, ST8SIA2, SULT4A1, SYNDIG1L, SYNGAP1, SYT3, SYT6, TAFA4, TAFA5, TCEAL2, TCF7L1, TMEM179, TMEM59L, TMEM74B, TRO, TUB, VANGL2, ZIC3,
ZNF423
